Organism: Drosophila melanogaster
Source: FlyBase gene groups

Members (3):
- GABA-B-R1 (metabotropic GABA-B receptor subtype 1)
- GABA-B-R3 (metabotropic GABA-B receptor subtype 3)
- GABA-B-R2 (metabotropic GABA-B receptor subtype 2)

Gene group: Gaba(b) receptors (GABA-B)
Identifier: FBgg0000078
Parent terms: subgroup of Class c gpcrs (GPCR-C)
